# Uterine cervical neoplasms

Organism: Homo sapiens
Source: miEAA, MNDR precursor

microRNAs (125):
- hsa-let-7b
- hsa-let-7c
- hsa-let-7d
- hsa-let-7e
- hsa-let-7g
- hsa-let-7i
- hsa-mir-100
- hsa-mir-101-1
- hsa-mir-10a
- hsa-mir-1246
- hsa-mir-125a
- hsa-mir-125b-1
- hsa-mir-125b-2
- hsa-mir-126
- hsa-mir-127
- hsa-mir-129-1
- hsa-mir-130a
- hsa-mir-130b
- hsa-mir-132
- hsa-mir-133a-1
- hsa-mir-134
- hsa-mir-135a-1
- hsa-mir-135b
- hsa-mir-139
- hsa-mir-140
- hsa-mir-142
- hsa-mir-143
- hsa-mir-145
- hsa-mir-146a
- hsa-mir-149
- hsa-mir-150
- hsa-mir-151a
- hsa-mir-155
- hsa-mir-15a
- hsa-mir-15b
- hsa-mir-16-1
- hsa-mir-16-2
- hsa-mir-17
- hsa-mir-181a-1
- hsa-mir-181a-2
- hsa-mir-181b-1
- hsa-mir-181c
- hsa-mir-182
- hsa-mir-183
- hsa-mir-185
- hsa-mir-186
- hsa-mir-187
- hsa-mir-193b
- hsa-mir-194-1
- hsa-mir-195
- hsa-mir-196a-1
- hsa-mir-199a-1
- hsa-mir-199b
- hsa-mir-19a
- hsa-mir-19b-1
- hsa-mir-19b-2
- hsa-mir-200a
- hsa-mir-203a
- hsa-mir-205
- hsa-mir-206
- hsa-mir-20a
- hsa-mir-20b
- hsa-mir-21
- hsa-mir-214
- hsa-mir-215
- hsa-mir-218-1
- hsa-mir-218-2
- hsa-mir-22
- hsa-mir-221
- hsa-mir-223
- hsa-mir-224
- hsa-mir-23b
- hsa-mir-25
- hsa-mir-26a-1
- hsa-mir-26b
- hsa-mir-27a
- hsa-mir-27b
- hsa-mir-28
- hsa-mir-2861
- hsa-mir-29a
- hsa-mir-29b-1
- hsa-mir-301a
- hsa-mir-302a
- hsa-mir-30a
- hsa-mir-30b
- hsa-mir-30d
- hsa-mir-30e
- hsa-mir-31
- hsa-mir-326
- hsa-mir-328
- hsa-mir-335
- hsa-mir-338
- hsa-mir-33a
- hsa-mir-340
- hsa-mir-342
- hsa-mir-345
- hsa-mir-34a
- hsa-mir-34b
- hsa-mir-34c
- hsa-mir-367
- hsa-mir-372
- hsa-mir-374a
- hsa-mir-375
- hsa-mir-376c
- hsa-mir-424
- hsa-mir-494
- hsa-mir-497
- hsa-mir-506
- hsa-mir-512-1
- hsa-mir-512-2
- hsa-mir-518a-1
- hsa-mir-518a-2
- hsa-mir-544a
- hsa-mir-634
- hsa-mir-664a
- hsa-mir-7-1
- hsa-mir-7-2
- hsa-mir-7-3
- hsa-mir-9-1
- hsa-mir-9-2
- hsa-mir-9-3
- hsa-mir-944
- hsa-mir-98
- hsa-mir-99a
- hsa-mir-99b
